Organism: Homo sapiens
Source: miEAA, miRPathDB Reactome mature

microRNAs (22):
- hsa-let-7f-2-3p
- hsa-miR-106a-5p
- hsa-miR-1185-1-3p
- hsa-miR-1185-2-3p
- hsa-miR-130a-3p
- hsa-miR-145-5p
- hsa-miR-146a-5p
- hsa-miR-15b-5p
- hsa-miR-18a-5p
- hsa-miR-199a-5p
- hsa-miR-200a-3p
- hsa-miR-202-5p
- hsa-miR-29b-1-5p
- hsa-miR-301a-3p
- hsa-miR-301b-3p
- hsa-miR-323a-3p
- hsa-miR-3666
- hsa-miR-4295
- hsa-miR-454-3p
- hsa-miR-4643
- hsa-miR-503-3p
- hsa-miR-590-5p

microRNA set: TGFBR1 KD Mutants in Cancer
